Disease: Hyponatremia
Species: Rattus norvegicus
Database: Rat Genome Database disease ontology annotations
Description: Deficiency of sodium in the blood; salt depletion. (Dorland, 27th ed)
Identifier: DOID:9006635
Synonyms: Hyponatremias
Parent terms: is a Water-Electrolyte Imbalance
Evidence codes: IEP expression pattern; ISO sequence orthology

Genes annotated directly (29):
- Oxt (oxytocin/neurophysin I prepropeptide): ISO from CTD PMID:19397503
- Nppb (natriuretic peptide B): ISO PMID:21808206
- Cyp21a1 (cytochrome P450, family 21, subfamily a, polypeptide 1): ISO from ClinVar PMID:20080860
- Avp (arginine vasopressin): ISO PMID:12590641; ISO from CTD PMID:6920297
- Pigk (phosphatidylinositol glycan anchor biosynthesis, class K): ISO from ClinVar PMID:25741868
- Ep300 (EP300 lysine acetyltransferase): ISO from ClinVar PMID:25741868
- Tmco1 (transmembrane and coiled-coil domains 1): ISO from ClinVar PMID:20018682
- Cdan1 (codanin 1): ISO from ClinVar PMID:25741868
- Nnt (nicotinamide nucleotide transhydrogenase): ISO from ClinVar
- Trpv4 (transient receptor potential cation channel, subfamily V, member 4): ISO from OMIM; ISO from CTD PMID:19666518
- Slc26a3 (solute carrier family 26 member 3): ISO from ClinVar PMID:21394828
- Ren (renin): IEP PMID:25841323
- Gigyf1 (GRB10 interacting GYF protein 1): ISO from ClinVar PMID:25741868
- Ap1s1 (adaptor related protein complex 1 subunit sigma 1): ISO from ClinVar PMID:19057675
- Ifng (interferon gamma): ISO from CTD PMID:3091246
- Ryr1 (ryanodine receptor 1): ISO from ClinVar PMID:16199547
- Clcnkb (chloride voltage-gated channel Kb): ISO from ClinVar PMID:17185149
- Tmem70 (transmembrane protein 70): ISO from ClinVar PMID:17576681
- Cyp11a1 (cytochrome P450, family 11, subfamily a, polypeptide 1): ISO from ClinVar PMID:15507506
- Galt (galactose-1-phosphate uridylyltransferase): ISO from ClinVar PMID:10070616
- Cyp11b2 (cytochrome P450, family 11, subfamily b, polypeptide 2): ISO from ClinVar PMID:25741868
- Hmbs (hydroxymethylbilane synthase): ISO from ClinVar PMID:25741868
- Avpr2 (arginine vasopressin receptor 2): ISO from ClinVar PMID:15872203
- Nf1 (neurofibromin 1): ISO from ClinVar PMID:11292340
- Xylt2 (xylosyltransferase 2): ISO from ClinVar PMID:25741868
- Gys2 (glycogen synthase 2): ISO from ClinVar PMID:16199547
- Cftr (CF transmembrane conductance regulator): ISO from ClinVar PMID:1284541
- Cyp11b3 (cytochrome P450, family 11, subfamily b, polypeptide 3): ISO from ClinVar PMID:12788848
- Tapt1 (transmembrane anterior posterior transformation 1): ISO from ClinVar PMID:25741868
